Disease: visceral heterotaxy 13
Species: Homo sapiens
Database: Rat Genome Database disease ontology annotations
Description: A visceral heterotaxy that is characterized by heterotaxy and congenital heart disease and that has material basis in homozygous mutation in the DAND5 gene on chromosome 19p13.
Identifier: DOID:0051027
Synonyms: HTX13; Visceral Heterotaxy 13, Autosomal
Parent terms: is a autosomal recessive disease; is a Visceroatrial Heterotaxy, Autosomal Recessive
Evidence codes: IAGP association of genotype and phenotype

Genes annotated directly (1):
- DAND5 (DAN domain BMP antagonist family member 5): IAGP from OMIM; IAGP from ClinVar PMID:25741868
